# hereditary desmoid disease

Organism: Homo sapiens
Source: Rat Genome Database disease ontology annotations
Evidence codes: EXP inferred from experiment; IAGP association of genotype and phenotype

A syndrome characterized by extraintestinal manifestation of familial adenomatous polyposis that has material basis in in some cases by extreme 3' mutation in APC on 5q22.2.

Genes annotated directly (2):
- APC (APC regulator of Wnt signaling pathway): EXP from CTD; IAGP from ClinVar; IAGP from OMIM; 20 more
- CTNNB1 (catenin beta 1): IAGP from ClinVar PMID:11943721; IAGP from ClinVar PMID:18282277

Identifier: DOID:0111349
Synonyms: desmoid tumor caused by somatic mutation; familial infiltrative fibromatosis; FIF
Parent terms: is a familial adenomatous polyposis; is a Abdominal Neoplasms; is a Aggressive Fibromatosis
